# MP_INCREASED_MEAN_CORPUSCULAR_HEMOGLOBIN

Organism: Mus musculus
Source: MSigDB 2026.2.Mm, Mammalian Phenotype Ontology

greater than the average levels of hemoglobin contained in an erythrocyte

Members (269):
Rhbdf2, Sar1b, Ube2j2, Tpi1, Btg1, Brd2, Btg2, Hbs1l, Adora1, H1f10, Ckb, Ahrr, A1cf, Lyst, Mgrn1, Gipc3, Rft1, Kel, Bpgm, Kit, Psen2, Dnmt3l, Atg16l1, Usp19, Mical3,
Gpc4, Il2, Nfx1, Slc30a8, Ubac1, Atn1, Ipo8, Dtx3l, Rab43, Tmem79, Usp1, Mst1, Ehd1, Cdkl1, Cdk6, Eps8l2, Duoxa2, Lrpprc, Slc6a20b, Msn, Kmt2b, Pycr2, Bnip2, Gramd1c, Bicral,
Fryl, Plcl2, Exosc8, Dock9, Ncoa3, Rnf13, Rnf123, Epn3, Plaat3, Csnk1g3, Hspb1, Ppia, Osm, Pitpnm1, Mylip, Umodl1, 5730455P16Rik, Hycc1, Copg1, Espn, Bmp6, Fibp, Eif2b2, Slc38a4, Dusp16,
Prkd1, Nfe2l2, Rab36, Pex3, Tex21, Ppp6r1, Skida1, Usp11, Phf20l1, Dnajc8, Dcaf10, Tfr2, Ddx6, Gsdma3, Arpc2, Nexmif, Smarcal1, Ripply3, Ptpn2, Vangl1, Ubl7, Ccl26, Cav1, Eml1, Zswim6,
Laptm5, Dpp8, Xrcc5, Gatm, Fhip1a, Ptges2, Aicda, Zfp574, Itgam, Trim10, Cavin3, Tspan18, Son, Ppp1cc, Arhgap25, Tbx22, Pnpt1, Ptpra, Slbp, Pabpc1l, Trim66, Fam53b, H2-M5, Pak2, Lmnb1,
Mmaa, Heg1, Sap30, Epb41l4a, Gt(ROSA)26Sor, Prkg1, Gcsh, Ctsa, Slc38a2, Atrn, Lclat1, Cldn12, Gnao1, Ltbp1, Rbp4, Prpf6, Dbnl, Kmt2e, Tnip1, Ube2i, Mgat4b, Slc6a14, Klf13, Knstrn, Cdh23,
Usp37, Slfn14, Sarnp, Thsd1, Gramd2b, Mtor, Ltbp3, Shld1, Trip13, Lcn2, Agpat1, Dlk1, Padi4, Trmt2a, Foxo3, Ezh2, Tas2r102, Trf, Pik3cb, Atp11c, Lsm11, Arrdc5, Usp33, Zwilch, Bhlhe40,
Clpp, Fbxo7, Fuom, Rab2a, Spns2, Tat, Ptcd3, Elmo1, Maneal, Acsf2, Arrb1, Trappc2l, Atpaf1, Ube2d1, Insig1, Nutm1, Csnk1g1, Chn1, Kcnb1, Xbp1, Eps15l1, Bcorl1, Trim8, Thoc1, Marchf8,
Usp22, Sik3, Rnf43, Nptn, Klf16, Mki67, Kctd9, B230219D22Rik, Bscl2, Tmem237, Zzef1, Bdh2, Nherf2, Rimklb, Mgme1, Pls3, Atp5mg, Hjv, Epb41, Itgb3, Ercc5, Ccnt1, Chsy1, Mbd1, Rdx,
Kitl, Rab3ip, Rasa1, Plxna2, Prmt9, Rrad, Dkk3, Stra6l, Ppp2r5c, Lepr, Irag1, Atosb, Cfh, Vkorc1l1, Arid3a, Pde1b, Cyp2c23, Sox18, Sesn1, Golt1a, Ccdc51, Ptprz1, Nsmf, Mfsd2b, Fmo1,
Elmod1, Irf8, Abca4, Phf8, Myo1c, Rnf168, Bicra, Svop, Gnb2, Zbtb21, Arhgap22, Hcfc2, Afmid, Tmprss15, Kmt2d, Cdsn, Fabp7, Jmjd4, Cdk5rap2

Exact source: MP:0005561
